microRNA set: UUGGCAC
Species: Homo sapiens
Database: miEAA, miRBase Seed family mature

microRNAs (3):
- hsa-miR-1271-5p
- hsa-miR-12133
- hsa-miR-96-5p
